Phenotype: abnormal urinary bladder mucosa morphology
Species: Mus musculus
Database: Mouse Genome Informatics, Mammalian Phenotype annotations of single-gene genotypes
Description: any structural anomaly of the mucous membrane lining the urinary bladder
Identifier: MP:0011766
Synonyms: abnormal tunica mucosa vesicae urinariae
Parent terms: is a abnormal urinary bladder morphology

Genes whose perturbation gives this phenotype (1):
- Chrna3 (cholinergic receptor, nicotinic, alpha polypeptide 3): Chrna3<tm1Bay>/Chrna3<tm1Bay> PMID:10318955
